Organism: Saccharomyces cerevisiae S288C
Source: Saccharomyces Genome Database phenotype annotations

Genes whose perturbation gives this phenotype (3):
- BNI1 (formin BNI1): unspecified, classical genetics, alpha-factor, early recovery from alpha factor, based on appearance of budded cells, Fus1p levels and increased tu PMID:7941743
- FAR3 (Far3p): null, classical genetics, alpha-factor (0.1 ug/ml), budding resumes 10 hours after initial arrest PMID:12588993
- PEA2 (Pea2p): unspecified, classical genetics, alpha-factor, early recovery from alpha factor, based on appearance of budded cells, Fus1p levels and increased tu PMID:7941743

Phenotype: recovery from pheromone-induced cell cycle arrest: increased rate
Resumption of the cell cycle after the arrest that occurs in response to the presence of mating pheromones from cells of the opposite mating type.
